Organism: Canis lupus familiaris
Source: Gene Ontology annotations
Aspect: biological process
Evidence codes: IEA electronic annotation

Genes annotated directly (2):
- FOXP3 (forkhead box P3): involved in, IEA
- PHLPP1 (PH domain and leucine rich repeat protein phosphatase 1): involved in, IEA

GO term: regulation of T cell anergy
Any process that modulates the frequency, rate, or extent of T cell anergy.
Identifier: GO:0002667
Synonyms: regulation of T lymphocyte anergy; regulation of T-cell anergy; regulation of T-lymphocyte anergy
Parent terms: is a regulation of T cell tolerance induction; is a regulation of lymphocyte anergy
Regulates: regulates T cell anergy
